GOLGA2 (Homo sapiens): relations recorded in MSigDB transcription factor motif sets

GOLGA2 has its expression controlled by E4F1; MAZ; SP1.